# BREMELANOTIDE

Organism: Homo sapiens
Source: Probes & Drugs

Targets (4):
- MC1R (melanocortin 1 receptor): agonist; biochemical pActivity 8.19; cellular pActivity 9.37
- MC3R (melanocortin 3 receptor): agonist; biochemical pActivity 7.28; cellular pActivity 7.95
- MC4R (melanocortin 4 receptor): agonist; biochemical pActivity 9.6; cellular pActivity 8.84; drug target
- MC5R (melanocortin 5 receptor): agonist; biochemical pActivity 7.77; cellular pActivity 6.71
